MP:0004391 abnormal respiratory conducting tube morphology
Mus musculus, Enrichr library MGI Mammalian Phenotype 2017

Set type: genes associated with a phenotype

Genes (10):
Adam17, Cby1, Celsr1, Crb3, Dnah11, Foxp2, Grhl2, Shh, Tgfb3, Vangl2
